Gene set: ZNF622 human tf ARCHS4 coexpression
Species: Homo sapiens
Database: Enrichr library ARCHS4 TFs Coexp
Set type: genes whose expression correlates most with the named gene across public RNA-seq samples
Resource: http://amp.pharm.mssm.edu/archs4

Genes (299):
DNAJB11, OSGIN1, EIF4A3, TRBV4-3, AIMP2, PSMA2, CHLSN, MMADHC, PRDX4, YIPF5, PUF60, SCAND1, XRCC6, MRPL12, ELOF1, KDELR2, POLR2E, UQCRFS1P1, HSPA9, ETF1, CD70, CDC37, CCT6A, EIF1, CYCS,
GHITM, PSMC1P1, GPATCH4, NTMT1, FAM174C, CD320, PDIA6, GPR42, RRP9, PDCD6, LYPLA2, GORASP2, AP2S1, NME1-NME2, ARF1, AURKAIP1, PHB1, GATB, CCDC124, PGAM1, PES1, EIF2A, MED10, PSMC4, PLIN3,
UTP18, SARS1, NOP16, ITPA, ATG5, NOSIP, PINX1, ABT1, RNF113A, SQSTM1, CCT5, YIF1A, FTL, ABHD13, BUD31, MAP1LC3B, ATP5F1B, VCP, CLPP, RP4-730K3.3, DPM2, RPN1, SCO2, DDX49, IMP4,
RER1, BCAP31, PARK7, MTG1, DNTTIP1, FFAR3, CIB1, TARS1, SLC39A1, CDKN1A, OAZ1, MPDU1, SERTAD1, TUFT1, POP7, WDR18, PTP4A1, EBNA1BP2, NUDC, TMBIM6, EIF3G, JMJD6, ANXA5, CCNQ, PPIC,
TMEM205, NEU1, NIPA2, NCBP2AS2, BUD23, TSR1, HSPA8P3, SEC23B, PSMC1, MRPL37, SRPRB, BRIX1, ATP6V0B, TAF13, TNFRSF10D, ALG3, PSMB1, AVPI1, IFRD2, GET4, CNBP, DDX39A, ATP6V0D1, SMS, CCT3,
GPS1, FARSA, CCDC137, PSMC2, PPM1G, PDHA1, SSNA1, SGTA, NAA80, MFSD2A, VDAC1, CCDC86, HSD17B10, CHMP6, SEC13, TOMM34, OSER1, ALDOA, VDAC2, TSG101, PPP2CA, GLRX3, GAPDH, EXOSC4, DRGX,
CCT2, HNRNPC, HGS, KTI12, HM13, RARS1, CLTA, DRG1, PSMD2, STIP1, KEAP1, GSTO1, ADPRS, RHEB, WDR46, GRPEL1, CTU2, NSUN2, CCT7, HNRNPM, C1QBP, FTH1, S100A16, HTATIP2, MRPL15,
NME2, TMED2, FASTKD5, SLC18A2, TSSC4, SDHA, GTPBP4, CLIC1, PQBP1, TUFM, PPP4C, SBDS, UBXN1, EMC7, PRELID1, MTX1, PSMD4, CFL1, CREB3, PSMC3, PSMB6, UBC, SRA1, PFDN2, GLRX2,
SNRPB, FTSJ1, TMEM147, RAB5IF, GLA, CYC1, PSMA7, MRPS12, ELOVL1, FADD, RP3-461F17.3, CLP1, NANS, EIF2S1, MRTO4, MRPL55, ADRM1, GRWD1, LMAN2, DCUN1D5, DGCR6L, EIF6, CTNNBL1, TES, FOLR1,
GET3, TARBP2, DOHH, MRPS2, EIF5A, TRMT61A, RAE1, WDR24, EIF4EBP1, TCP1, SRP54, TMX2, PRDX1, BID, RPS19BP1, HCCS, SNU13, ATG101, SPR, LRPAP1, AEN, PSMD12, TFPT, IMP3, FEN1,
BABAM1, RPS10-NUDT3, RBM42, PSMB7, NHP2, PNP, SNX8, TNFRSF12A, STOML2, SEC61A1, KCTD9P4, PSMD13, UQCC4, MLF2, TRAJ27, TBCC, NELFE, AAMP, PRPF31, SLC35A2, HSPA5, RABGEF1, BRMS1, MRPL28, YRDC,
EIF5, CCT4, DNAJA1, TMEM11, COPE, PRAF2, BZW1, PSMD8, MYDGF, RTF2, NDUFS8, SCAMP3, THOC3, SDHB, RP11-500M8.7, SIRT6, NUBP2, LSM4, TIMM17A, POLD2, TIMM23, PHLDA2, VTA1, TRAPPC3
